Gene list: xrcc3
Species: Homo sapiens
Database: Harmonizome dataset GeneRIF Biological Term Annotations
Description: X-ray repair complementing defective repair in Chinese hamster cells 3. This gene encodes a member of the RecA/Rad51-related protein family that participates in homologous recombination to maintain chromosome stability and repair DNA damage. This gene functionally complements Chinese hamster irs1SF, a repair-deficient mutant that exhibits hypersensitivity to a number of different DNA-damaging agents and is chromosomally unstable. A rare microsatellite polymorphism in this gene is associated with cancer in patients of varying radiosensitivity. Alternatively spliced transcript variants encoding the same protein have been identified. [provided by RefSeq, Jul 2008] (NCBI Entrez Gene Database, 7517)
Set type: biological term
Association: gene-biological term associations from literature-supported statements describing functions of genes
Measurement: association by literature curation

Genes (32):
- ADH5 (alcohol dehydrogenase 5 (class III), chi polypeptide)
- APEX1 (apurinic/apyrimidinic endodeoxyribonuclease 1)
- BARD1 (BRCA1 associated RING domain 1)
- BLMH (bleomycin hydrolase)
- BRCA2 (BRCA2 DNA repair associated)
- CYP3A4 (cytochrome P450 family 3 subfamily A member 4)
- ERCC2 (ERCC excision repair 2, TFIIH core complex helicase subunit)
- FANCD2 (FA complementation group D2)
- FANCG (FA complementation group G)
- GEN1 (GEN1 structure-specific endonuclease)
- GSTA1 (glutathione S-transferase alpha 1)
- GSTM1 (glutathione S-transferase mu 1)
- GSTP1 (glutathione S-transferase pi 1)
- GSTT1 (glutathione S-transferase theta 1)
- INO80 (INO80 complex ATPase subunit)
- NAT1 (N-acetyltransferase 1)
- NAT2 (N-acetyltransferase 2)
- NBN (nibrin)
- NQO1 (NAD(P)H quinone dehydrogenase 1)
- OGG1 (8-oxoguanine DNA glycosylase)
- PRKDC (protein kinase, DNA-activated, catalytic subunit)
- RAD51 (RAD51 recombinase)
- RAD51B (RAD51 paralog B)
- RAD51C (RAD51 paralog C)
- RAD54B (RAD54 homolog B)
- SOD2 (superoxide dismutase 2)
- SULT1A1 (sulfotransferase family 1A member 1)
- XRCC1 (X-ray repair cross complementing 1)
- XRCC2 (X-ray repair cross complementing 2)
- XRCC3 (X-ray repair cross complementing 3)
- XRCC4 (X-ray repair cross complementing 4)
- XRCC5 (X-ray repair cross complementing 5)
